Paget disease of bone
Xenopus laevis, Alliance of Genome Resources disease annotations

A bone formation disease that has material basis in hyperactive osteoclast which results in abnormal osteoblast bone formation located in skull, located in pelvis, located in vertebral column, located in set of limbs.

Identifier: DOID:5408
Synonyms: osseous Paget's disease; osteitis deformans; Paget's bone disease; Paget's disease of bone; Paget disease, bone; Paget disease of bone, familial
Parent terms: is a hyperostosis
Child terms with annotated genes: inclusion body myopathy with Paget disease of bone and frontotemporal dementia (11); Paget disease of bone 7 (2); Paget disease of bone 2 (2); Paget disease of bone 3 (1); Paget disease of bone 5 (2); Paget disease of bone 6 (2)
Evidence codes: IEA electronic annotation

Associated genes (9):
- optn.L (optineurin L homeolog): implicated via orthology, IEA based on OPTN (Hsa)
- optn.S (optineurin S homeolog): implicated via orthology, IEA based on OPTN (Hsa)
- sqstm1.L (sequestosome 1 L homeolog): implicated via orthology, IEA based on SQSTM1 (Hsa)
- tnfrsf11a.L (tumor necrosis factor receptor superfamily member 11a L homeolog): implicated via orthology, IEA based on TNFRSF11A (Hsa)
- tnfrsf11a.S (tumor necrosis factor receptor superfamily member 11a S homeolog): implicated via orthology, IEA based on TNFRSF11A (Hsa)
- tnfrsf11b.L (tumor necrosis factor receptor superfamily member 11b L homeolog): implicated via orthology, IEA based on TNFRSF11B (Hsa)
- tnfrsf11b.S (tumor necrosis factor receptor superfamily member 11b S homeolog): implicated via orthology, IEA based on TNFRSF11B (Hsa)
- vcp.L (valosin containing protein L homeolog): implicated via orthology, IEA based on VCP (Hsa)
- vcp.S (valosin containing protein S homeolog): implicated via orthology, IEA based on VCP (Hsa)

Further genes annotated to more specific terms (13):
hnrnpa1.L hnrnpa2b1.S znf687.L hnrnpa2b1.L anxa11.S pfn1.L pfn1.S hnrnpa1.S tnf.L tnf.S anxa11.L znf687.S egf.L
